Organism: Mus musculus
Source: Gene Ontology annotations
Aspect: molecular function
Evidence codes: IBA biological aspect of ancestor; IDA direct assay; IEA electronic annotation; IMP mutant phenotype; IPI physical interaction; ISO sequence orthology; ISS sequence or structural similarity; NAS non-traceable author statement

Genes annotated directly (35):
- 2300002M23Rik (RIKEN cDNA 2300002M23 gene): enables, IDA PMID:18757743
- Abi3bp (ABI family member 3 binding protein): enables, IDA PMID:18757743
- Adgrg1 (adhesion G protein-coupled receptor G1): enables, IDA PMID:21768377
- Adgrg6 (adhesion G protein-coupled receptor G6): enables, ISS
- Aebp1 (AE binding protein 1): enables, ISS; ISO
- Ccbe1: enables, IEA; ISO PMID:21778431
- Col6a1: enables, IEA; ISO PMID:18400749
- Col6a2: enables, IEA; ISO PMID:18400749
- Col6a4: enables, IPI with UniProtKB:P12109 PMID:18400749; IPI with UniProtKB:P12110 PMID:18400749
- Crtap (cartilage associated protein): contributes to, IBA
- Ddr1 (discoidin domain receptor family, member 1): enables, IMP PMID:12065315; IDA PMID:16806867; IBA; IEA; 1 more
- Ddr2 (discoidin domain receptor family, member 2): enables, IDA PMID:16806867; ISS; IBA; ISO; 1 more
- Dspp (dentin sialophosphoprotein): enables, IBA; ISO
- Ecm2 (extracellular matrix protein 2, female organ and adipocyte specific): enables, IDA PMID:18757743
- Gp5 (glycoprotein 5 platelet): enables, IDA PMID:11493449
- Gp6 (glycoprotein 6 platelet): enables, IDA PMID:10961879; IDA PMID:27609517
- Hsd17b12 (hydroxysteroid (17-beta) dehydrogenase 12): enables, IDA PMID:18757743
- Lum (lumican): enables, IBA; IEA; ISO
- Mrc2 (mannose receptor, C type 2): enables, ISO; IEA; ISO PMID:10636902
- Nid1 (nidogen 1): enables, IDA PMID:17517882; IEA; ISO
- P3h4 (prolyl 3-hydroxylase family member 4 (non-enzymatic)): contributes to, IBA
- Pak1 (p21 (RAC1) activated kinase 1): enables, ISS; ISO
- Pcolce (procollagen C-endopeptidase enhancer protein): enables, IBA; IEA; ISO PMID:12393877
- Pcolce2 (procollagen C-endopeptidase enhancer 2): enables, IBA; IEA; ISO PMID:12393877
- Pdgfa (platelet derived growth factor, alpha): enables, ISO; ISS; IEA
- Ppib (peptidylprolyl isomerase B): contributes to, ISS (has input Crtap; has input P3h1)
- Rell2 (RELT-like 2): enables, IDA PMID:18757743
- Serpinh1 (serine (or cysteine) peptidase inhibitor, clade H, member 1): enables, IEA
- Smad3 (SMAD family member 3): enables, IPI with Col3a1 (has input Col3a1) PMID:14559231; IPI with Col1a2 (has input Col1a2) PMID:14559231; IPI with Col5a2 (has input Col5a2) PMID:14559231
- Smad4 (SMAD family member 4): enables, IPI with Col3a1 (has input Col3a1) PMID:14559231; IPI with Col1a2 (has input Col1a2) PMID:14559231; IPI with Col5a2 (has input Col5a2) PMID:14559231
- Smad7 (SMAD family member 7): enables, IPI with Col3a1 (has input Col3a1) PMID:14559231; IPI with Col1a2 (has input Col1a2) PMID:14559231; IPI with Col5a2 (has input Col5a2) PMID:14559231
- Tll1 (tolloid-like): enables, IDA PMID:12393877
- Tnxb (tenascin XB): enables, IDA PMID:15242785
- Ush2a (usherin): enables, IDA PMID:14676276; IEA; ISO
- Vwf (Von Willebrand factor): enables, ISS; ISO

Genes annotated directly: enables, ISO; IEA (5):
Ap1g1 Itga1 Itga2 Itga9 Vtn

Genes annotated directly: enables, ISO (17):
Cspg4 Srgn Cts3 Itgb1 Itga11 Dcn Thbs4 Pdgfb Itga3 Adam9 Dpp4 Ctsm Cts8 BC051665 Ctsj Map1a Ctsl

Genes annotated directly: enables, IEA; ISO (12):
Ache, C1qtnf1, Comp, Ctsb, Ctsk, Ctss, Lrrc15, Mmp12, Podn, Sparc, Tgfbi, Tmem131

Genes annotated directly: enables, ISS; IEA; ISO (5):
Chadl, Coch, Antxr1, Mmp13, Lox

Complexes and other annotated entities (7):
- Laminin111-nidogen complex: enables, NAS PMID:2119632
- Laminin211-nidogen complex: enables, NAS PMID:2119632
- Laminin221-nidogen complex: enables, NAS PMID:2119632
- Thrombospondin 1 complex: enables, NAS PMID:15094115
- Thrombospondin 2 complex: enables, NAS PMID:18285447
- Thrombospondin 3 complex: enables, NAS PMID:15094115
- Thrombospondin 5 complex: enables, IDA PMID:22573329

Further genes annotated to more specific terms (4):
Gpc1, Hspg2, Itga10, Thbs1

GO term: collagen binding
Binding to collagen, a group of fibrous proteins of very high tensile strength that form the main component of connective tissue in animals. Collagen is highly enriched in glycine (some regions are 33% glycine) and proline, occurring predominantly as 3-hydroxyproline (about 20%).
Identifier: GO:0005518
Parent terms: is a protein-containing complex binding
Child terms with annotated genes: collagen V binding (5); collagen binding involved in cell-matrix adhesion (5)
